Metatropic dysplasia
Homo sapiens, Orphanet rare diseases and associated genes

Metatropic dysplasia (MTD) is a rare spondyloepimetaphyseal dysplasia characterized by a long trunk and short limbs in infancy followed by severe and progressive kyphoscoliosis causing a reversal in proportions during childhood (short trunk and long limbs) and a final short stature in adulthood.

Identifier: ORPHA:2635
Parent terms: is a Spondyloepiphyseal dysplasia and spondyloepimetaphyseal dysplasia; is a TRPV4-related bone disorder

Associated genes (1):
- TRPV4 (transient receptor potential cation channel subfamily V member 4): disease-causing germline mutation(s), PMID:22791502
